# LINC00886

Organism: Homo sapiens
Source: Enrichr library lncHUB lncRNA Co-Expression
Set type: genes whose expression correlates most with the named gene across public RNA-seq samples
Resource: https://amp.pharm.mssm.edu/lnchub/

Genes (100):
ABHD10, ACAT1, ACOT6, ACSS3, AMFR, APOOL, ARL6, ATP6AP2, ATP6V0A4, ATP6V0D2, ATP6V1A, ATP6V1D, ATP6V1G3, AUH, BORCS7, BSND, C4orf36, CA12, CCDC28A, CGNL1, CLCNKB, CLN5, CLNK, CLYBL, CPEB4,
CPQ, CREBRF, CRY2, DHRS12, DMRT2, DNAJC28, DUSP15, FBXL17, FOXI1, FTCDNL1, GABARAPL1, GPAT3, HHAT, HIBADH, HMGCL, HSD17B8, HYAL1, IMMP2L, INPP5J, ISCU, IVD, KATNAL2, KLHDC2, KLHL3, LDHD,
LEKR1, LIN7A, LOC107983987, MINDY1, MOCS2, MPPE1, MTARC2, MYRIP, NAGS, NDUFA5, NNT, NR3C2, NUDT12, NUDT16, NUDT7, OGDH, OGDHL, PACRG, PEBP1, PIGV, PPARGC1A, PRKAG2, PTGR2, PVALB, RAP1GAP,
REEP5, RHBG, RILP, RORC, RTP2, SATL1, SDC2, SIAE, SIRT5, SLC16A11, SLC25A42, SLC26A7, SMIM34, SNTB1, ST3GAL1, TBC1D1, TCTA, TMED4, TMEM213, TMT1A, TRMT9B, UMAD1, ZC2HC1C, ZNF19, ZNF844
